GO term: negative regulation of entry of bacterium into host cell
Species: Mus musculus
Database: Gene Ontology annotations
Description: Any process that stops, prevents or reduces the frequency, rate or extent of entry of bacterium into host cell.
Identifier: GO:2000536
Synonyms: negative regulation of bacterial entry into host cell; negative regulation of invasion of bacteria into host cell
Parent terms: is a negative regulation of biological process; is a regulation of entry of bacterium into host cell
Regulates: negatively regulates entry of bacterium into host cell
Aspect: biological process
Evidence codes: IEA electronic annotation; ISO sequence orthology; ISS sequence or structural similarity

Genes annotated directly (1):
- Itgav (integrin alpha V): involved in, ISS; IEA; ISO
